# Meleda Disease

Organism: Homo sapiens
Source: Enrichr library DisGeNET
Set type: genes associated with a disease
Resource: https://www.disgenet.org

Genes (14):
- JAK1 (Janus kinase 1)
- SLURP1 (secreted LY6/PLAUR domain containing 1)
- RIEG2 (Rieger syndrome 2)
- PLAU (plasminogen activator, urokinase)
- STAT3 (signal transducer and activator of transcription 3)
- CXCL12 (C-X-C motif chemokine ligand 12)
- HLA-DOA (major histocompatibility complex, class II, DO alpha)
- CTSB (cathepsin B)
- GJB2 (gap junction protein beta 2)
- DCPS (decapping enzyme, scavenger)
- GRIN2B (glutamate ionotropic receptor NMDA type subunit 2B)
- PIK3CA (phosphatidylinositol-4,5-bisphosphate 3-kinase catalytic subunit alpha)
- KLKB1 (kallikrein B1)
- AAGAB (alpha and gamma adaptin binding protein)
